Greig cephalopolysyndactyly syndrome
Xenopus laevis, Alliance of Genome Resources disease annotations

An acrocephalosyndactylia that has material basis in mutation in the GLI3 gene which results in abnormal development located in limb, located in head, located in face.

Identifier: DOID:14761
Synonyms: cephalopolysyndactyly syndrome; GCPS; Greig cephalopolysyndactyly (GCPS) syndrome; Greig syndrome; polysyndactyly with peculiar skull shape; polysyndactyly with peculiars skull shape
Parent terms: is a autosomal dominant disease; is a acrocephalosyndactylia; is a syndrome
Evidence codes: IEA electronic annotation

Associated genes (2):
- gli3.S (GLI family zinc finger 3 S homeolog): implicated via orthology, IEA based on GLI3 (Hsa)
- gli3.L (GLI family zinc finger 3 L homeolog): implicated via orthology, IEA based on GLI3 (Hsa)
